GO term: equatorial cell cortex
Species: Mus musculus
Database: Gene Ontology annotations
Description: The region of the cell cortex in a mitotically dividing cell that flanks the central spindle and corresponds to the site of actomyosin ring formation that results in cleavage furrow formation and ingression.
Identifier: GO:1990753
Parent terms: is a cell cortex region; part of cell division site
Aspect: cellular component
Evidence codes: IEA electronic annotation; ISO sequence orthology

Genes annotated directly (1):
- Arhgap19 (Rho GTPase activating protein 19): located in, IEA; ISO
